Transcription factor: ZIM2 (zinc finger imprinted 2)
Species: Homo sapiens
Database: ChEA3 tissue library, ovary
Content: genes co-expressed with the factor in samples of this tissue

Co-expressed genes (300):
ABCA6, PIWIL4, RBFOX1, MEPE, HSD3BP2, LRRTM3, LHCGR, CD1C, CSN1S1, OR11H12, LIPM, SPDYE4, ANKRD30A, RP11-23J9.7, SLC4A10, GSTA3, AASS, CNTN6, DNTT, TRPA1, TOX4P1, AKAP17BP, MYOZ2, GAD2, CTNNA3,
CH17-260O16.1, CLEC12A, FAM194C, ACCSL, LIPN, RP11-652G5.2, TRIM51JP, CR1L, HSF5, OR52B6, WDR64, TCP11X1, GOLGA8DP, DNASE2B, TARDBPP2, OR10A4, AC079395.1, HTR1E, KRTAP21-1, AC006548.19, NF1P2, DEFB119, ZNF705CP, RP11-119D9.4, SPATA31A3,
TMPRSS11F, OR4K11P, UGT2B28, HFM1, OR10J3, SLC26A5, DEFB108B, BMS1P3, LRRC72, AC004980.8, TRIM51G, SLC6A5, OR4H12P, TSBP1, OR2M4, POTEB, DEFB109A, OR1L4, CH17-13I23.1, RP11-513D4.1, RP11-56P9.11, OR2M3, TRIM53CP, PRAMEF6, ZC2HC1B,
DEFB107B, OR56A5, OR2L2, TRIM77BP, ZNF72BP, OR51G1, OR6C75, DEFB128, UGT2B25P, AC093616.4, DDX4, SPATA31A1, LOXHD1, OR10J1, RP11-1396O13.14, SLC22A24, BTG4, SLC9B1P4, PRAMEF25, PTPN20CP, IL22, BPIFC, OR52I2, OR4C7P, CH17-262O2.2,
GPR139, CASP1P2, UBTFL5, OR6K2, KIR3DL2, CTD-3187F8.12, TCP11X3P, IL9, AOX3P, RHAG, RP11-163O19.10, AC104389.32, RFX6, OR5B2, SLC25A31, SMR3A, LRRC37A3, UOX, SPDYE7P, CTD-2132H18.5, OR2T1, UGT2B24P, TCP11X2, TRIM51EP, CASP5,
ENTHD1, OR8B12, TPTE2, KIR3DL1, CXorf51B, SLC9B1P3, OR2T2, DGAT2L6, TRIM64C, OR2T7, ZNF840P, NXPH1, DEFB105B, OR1L1, OR4P4, SPATA22, PLET1, RP11-72M10.2, RP11-114H24.2, OR8K1, MTCO3P23, OR52E2, RP11-294C11.11, ADAM7, UBTFL2,
GUCY2F, RP11-368J21.3, KIR3DP1, INTS4P2, GSTA6P, CFAP141, SLCO6A1, CYLC1, GABRR3, RP11-626K17.5, PRAMEF33, DEFB104B, PRAMEF22, ZNF705B, OR4B1, OR51M1, OR52B1P, FRMD7, ABCA5, ZNF658B, IFNA4, RP11-216M21.8, MYO1H, CPO, OR2M2,
OR2AK2, AC125634.1, MUC12, IGKV2D-26, SPANXN3, OR56B1, TRIM77, AF165138.7, OR4A47, ADAD1, OR4Q3, OR2T4, SPANXN4, SEMG2, RP4-614C10.3, ASIC5, PPIAL4E, OR2T27, SLC9B1P2, PRAMEF15, OR4N3P, OR2M1P, OR52A5, ERVV-1, TRIM64B,
MORC1, PNLIPRP3, GSTA12P, TRIM49C, OR10K1, OR2L13, OR10H4, GPRC6A, AMYP1, TRIM64DP, PPP1R3A, HNRNPCL3, IL36B, SLC35F4, DEFB109B, TRAV14DV4, MGAM2, PDE6C, RP13-157F18.2, OR10K2, CSN2, TRIM43B, OR10Z1, SPMIP7, ADH5P4,
IFNA10, OR52N1, ZNF705EP, TPTE2P3, RP11-527L4.9, OR4K1, OR4K8P, DEFB104A, OR5B17, OR6N2, SDR16C6P, HNRNPA3P4, OR10A5, CTD-2299I21.1, ELAVL4, SLFN14, BMS1P15, PRAMEF11, SULT1C3, OR14I1, MCF2, LALBA, OR52D1, POTEB2, ZP2,
OR4C5, OR5H15, CCDC63, MUSK, ZNF733P, NF1P1, DDX10P2, OR6C3, OR2T6, OR1N2, OR51F2, CDH12P2, UBTFL6, RP11-96F8.1, DEFB106B, OR4F4, OR4F21, CCDC175, CABS1, OR8U1, FAM106C, RP11-294C11.1, TAS2R16, SEMG1, OR4D10,
DEFB108A, OR10J4, AC073464.11, C2orf78, UBTFL1, NF1P7, OR6C4, NF1P10, SPAG11A, PRAMEF10, SMG1P2, TRIM51CP, GPX5, ZNF658, TEX28, ZNF285CP, OR52B4, OR10W1, TRIM53BP, CC2D2B, PRAMEF31P, SSU72L3, TMEM225, MROH9, POTEG
